Pathway: ubiquinol-6 biosynthesis (eukaryotic)
Species: Mus musculus
Database: MouseCyc, ConsensusPathDB

Genes (1):
Coq3
